Organism: Homo sapiens
Source: Harmonizome dataset GeneRIF Biological Term Annotations
Set type: biological term
Association: gene-biological term associations from literature-supported statements describing functions of genes
Measurement: association by literature curation

Genes (182):
ABCB1, ADORA2A, AKT1, ALK, ANXA2, APAF1, AR, ATF2, ATXN3, BAD, BAG3, BAK1, BAX, BBC3, BCL2, BCL2A1, BCL2L1, BCL2L11, BCL2L2, BDNF, BECN1, BID, BIRC2, BIRC3, BIRC5,
BLID, BMX, BNIP3, BOK, CASP1, CASP2, CASP3, CASP9, CAT, CAV1, CD28, CD40, CDKN1A, CDKN1B, CDKN2A, CEBPB, CFLAR, CLEC2A, CLIC4, CLU, COL4A1, CSF1, CSF2, CXCL8, CXCR4,
DAPK1, DIABLO, DIDO1, DKC1, DNAJC15, DYRK1B, E2F1, EGFR, EIF4E, ENDOG, ERBB2, F2R, F7, FAS, FGF2, FKBP8, GAPDH, GATA1, GSK3A, GSK3B, GSTP1, HAX1, HEBP2, HIF1A, HSF1,
HSPA1A, HSPA5, HSPA9, HTATIP2, ICOSLG, IGF1, IGF1R, IGF2, IKZF1, IL15, IL3, IL4, IL6, IL7, JAK2, JUN, KLF11, KLRB1, LATS2, LDHA, LEP, MAP1LC3A, MAP3K1, MAPK1, MAPK14,
MAPK3, MAPK8, MCL1, MET, MIR133A1, MIR361, MIR491, MIR608, MTOR, MYB, MYC, NCOR2, NF1, NFE2L2, NFKB1, NLRP1, NOS3, NPM1, NR1I2, NR3C1, NUCLEOLIN, OSCAR, PAEP, PARK7, PDCD4,
PDGFB, PEBP4, PIK3CA, PIK3CG, PIM1, PINK1, PKM, PLA2G3, PLAU, PLAUR, PLK1, PLK3, PMAIP1, PPP1R1B, PPP1R1C, PPP2CA, PSAP, PTEN, PTK2, PTK2B, PTPN11, REG1A, RELA, RHEB, ROMO1,
SERPINF1, SIVA1, SLC2A1, SOCS3, SRSF9, STAT3, STAT5A, STAT5B, STAT6, SYK, TARDBP, TERT, TGFB1, THPO, TMBIM6, TNF, TNFRSF12A, TNFRSF9, TNFSF10, TNFSF13, TNFSF13B, TNFSF9, TP53, TTK, USP9X,
UVRAG, VDAC1, VEGFA, WT1, XIAP, YWHAE, ZNF23

Set: bclxl
